Organism: Homo sapiens
Source: Enrichr library Azimuth 2023
Set type: marker genes of a cell type
Resource: https://azimuth.hubmapconsortium.org/

Down-regulated or lower (9):
CD247 CD28 FASLG IL19 LCT LINC01833 LYST S100A6 SLAMF7

Gene set: Tonsil-L2
